Organism: Homo sapiens
Source: Rat Genome Database disease ontology annotations
Evidence codes: IAGP association of genotype and phenotype

Genes annotated directly (1):
- HNRNPA1 (heterogeneous nuclear ribonucleoprotein A1): IAGP from OMIM; IAGP from ClinVar PMID:25741868

Disease: inclusion body myopathy with early-onset Paget disease of bone with or without frontotemporal dementia 3
An inclusion body myopathy with Paget disease of bone and frontotemporal dementia that has material basis in heterozygous mutation in the HNRNPA1 gene on chromosome 12q13.13.
Identifier: DOID:0111386
Synonyms: IBMPFD3; inclusion body myopathy with early-onset Paget disease with or without frontotemporal dementia 3; MSP3; multisystem proteinopathy 3
Parent terms: is a autosomal dominant disease; is a inclusion body myopathy with Paget disease of bone and frontotemporal dementia
